Gene set: DNA recombinase complex
Species: Homo sapiens
Database: Enrichr library Jensen COMPARTMENTS
Set type: proteins located in a subcellular compartment
Resource: http://compartments.jensenlab.org/

Genes (31):
TNFRSF25 DHFR RAD51B GALE EEF1B2 KLF4 AICDA S100A8 RAG2 RAD51 DEDD LIG1 PDF LMNB2 BRCA2 PDYN TPO RAG1 CD47 DRD2 SKP1 TGM4 ADD1 CDX2 LOX
ZP3 GLUL CSPG4 IARS1 ATR LEPR
